# Congenital Central Hypoventilation Syndrome 2 and Autonomic Dysfunction

Organism: Homo sapiens
Source: Rat Genome Database disease ontology annotations
Evidence codes: IAGP association of genotype and phenotype

This disease is an autosomal recessive disorder characterized by shallow breathing and apneic spells apparent in the neonatal period. Affected infants require mechanical ventilation due to impaired ventilatory response to hypercapnia, as well as tube feeding due to poor swallowing, aspiration, and gastrointestinal dysmotility.

Genes annotated directly (1):
- MYO1H (myosin IH): IAGP from ClinVar; IAGP from OMIM; IAGP from ClinVar PMID:25741868

Identifier: DOID:9001449
Synonyms: CCHS2
Parent terms: is a congenital central hypoventilation syndrome
